# [pyruvate dehydrogenase (acetyl-transferring)]-phosphatase activity

Organism: Drosophila melanogaster
Source: Gene Ontology annotations
Aspect: molecular function
Evidence codes: IBA biological aspect of ancestor; ISS sequence or structural similarity

Catalysis of the reaction: O-phospho-L-seryl-[pyruvate dehydrogenase E1 alpha subunit] + H2O = L-seryl-[pyruvate dehydrogenase E1 alpha subunit] + phosphate.

Genes annotated directly (1):
- Pdp (Pyruvate dehydrogenase phosphatase): enables, ISS; IBA

Identifier: GO:0004741
Synonyms: [pyruvate dehydrogenase (lipoamide)] phosphatase activity; [pyruvate dehydrogenase (lipoamide)] phosphatase, intrinsic catalyst activity; pyruvate dehydrogenase (lipoamide) phosphatase activity
Parent terms: is a protein serine/threonine phosphatase activity
